Compound: Triclocarban
Species: Homo sapiens
Database: DSigDB
Evidence: ChEMBL activity

Targets (3):
- HTT (huntingtin): Potency 11220.2 nM
- NLRP3 (NLR family pyrin domain containing 3): IC50 805.0 nM; IC50 1490.0 nM
- TP53 (tumor protein p53): Potency 28183.8 nM
